# vascular endothelial growth factor signaling pathway

Organism: Homo sapiens
Source: miEAA, miRPathDB GO Biological process mature

microRNAs (15):
hsa-miR-107, hsa-miR-138-5p, hsa-miR-140-5p, hsa-miR-199a-3p, hsa-miR-200b-3p, hsa-miR-200c-3p, hsa-miR-206, hsa-miR-219a-5p, hsa-miR-27a-3p, hsa-miR-296-5p, hsa-miR-29a-3p, hsa-miR-29b-3p, hsa-miR-34a-5p, hsa-miR-378a-3p, hsa-miR-495-3p
